Cell type: Microglial cell, Cortical layer
Species: Homo sapiens
Database: CellMarker 2.0
Cell Ontology: CL:0000129
Papers: Altered cell and RNA isoform diversity in aging Down syndrome brains. Proceedings of the National Academy of Sciences of the United States of America 2021 (PMID 34795060)
Tissue: Cortical layer
Condition: normal

Marker genes (4):
- ADGRG1 (adhesion G protein-coupled receptor G1): experiment (PMID 34795060)
- C1QC (complement C1q C chain): experiment (PMID 34795060)
- CACNA1A (calcium voltage-gated channel subunit alpha1 A): experiment (PMID 34795060)
- VSIG4 (V-set and immunoglobulin domain containing 4): experiment (PMID 34795060)
